# PD132740

Organism: Homo sapiens
Source: Probes & Drugs

Targets (4):
- CYP1A2 (cytochrome P450 family 1 subfamily A member 2): biochemical pActivity 4.5
- CYP2C19 (cytochrome P450 family 2 subfamily C member 19): biochemical pActivity 4.8
- CYP2D6 (cytochrome P450 family 2 subfamily D member 6 (gene/pseudogene)): biochemical pActivity 4.6
- CYP3A4 (cytochrome P450 family 3 subfamily A member 4): biochemical pActivity 4.6
